microRNA set: GACGCCA
Species: Gallus gallus
Database: miEAA, miRBase Seed family mature

microRNAs (1):
gga-miR-1675
